Organism: Mus musculus
Source: miEAA, miRBase Seed family mature

microRNAs (1):
mmu-miR-8109

microRNA set: CGCCGCG
